Module: M15.50
Species: Homo sapiens
Database: BloodGen3 blood transcription modules
Module aggregate: A2
Method: co-expression across 16 blood transcriptome conditions

Genes (27):
- ALDH18A1 (aldehyde dehydrogenase 18 family member A1)
- CHST12 (carbohydrate sulfotransferase 12)
- COQ3 (coenzyme Q3, methyltransferase)
- DHRS4L2 (dehydrogenase/reductase 4 like 2)
- DUT (deoxyuridine triphosphatase)
- EFL1 (elongation factor like GTPase 1)
- FABP5 (fatty acid binding protein 5)
- FKRP (fukutin related protein)
- GPATCH4 (G-patch domain containing 4 (gene/pseudogene))
- HIRIP3 (HIRA interacting protein 3)
- HNRNPAB (heterogeneous nuclear ribonucleoprotein A/B)
- LLPH (LLP homolog, long-term synaptic facilitation factor)
- LOC642033
- LOC643668
- LOC650298
- OPA3 (outer mitochondrial membrane lipid metabolism regulator OPA3)
- PAXIP1 (PAX interacting protein 1)
- PDIA3P1 (protein disulfide isomerase family A member 3 pseudogene 1)
- RAD51C (RAD51 paralog C)
- SCMH1 (Scm polycomb group protein homolog 1)
- SHMT1 (serine hydroxymethyltransferase 1)
- SNU13 (small nuclear ribonucleoprotein 13)
- TCEAL3 (transcription elongation factor A like 3)
- TIMELESS (timeless circadian regulator)
- TIPE1 (TNF alpha induced protein 8 like 1)
- TTC16 (tetratricopeptide repeat domain 16)
- TYW3 (tRNA-yW synthesizing protein 3 homolog)
